regulation of neuroblast proliferation
Drosophila melanogaster, Gene Ontology annotations

Any process that modulates the frequency, rate or extent of neuroblast proliferation.

Identifier: GO:1902692
Parent terms: is a regulation of neural precursor cell proliferation
Regulates: regulates neuroblast proliferation
Child terms with annotated genes: positive regulation of neuroblast proliferation (28); negative regulation of neuroblast proliferation (21)
Aspect: biological process
Evidence codes: IGI genetic interaction; IMP mutant phenotype

Genes annotated directly (15):
- klu (klumpfuss): involved in, IGI with erm PMID:24550111; IGI with E(z) PMID:28245922; IGI with dpn PMID:28245922; IGI with HDAC1 PMID:28245922; 1 more
- pnt (pointed): involved in, IGI with N PMID:27151950; IGI with N, erm PMID:27151950; IGI with erm PMID:27151950; IGI with pros PMID:27510969; 6 more
- brat (brain tumor): involved in, IGI with brm PMID:24550111; IGI with dpn PMID:24550111
- dpn (deadpan): involved in, IGI with brat PMID:24550111; IGI with erm PMID:24550111; IGI with klu PMID:28245922; IGI with HDAC1 PMID:28245922; 4 more
- E(spl)mdelta-HLH (Enhancer of split mdelta, helix-loop-helix): involved in, IGI with pnt PMID:28899667; IGI with erm PMID:28899667; IMP PMID:28899667
- HDAC1 (Histone deacetylase 1): involved in, IGI with klu PMID:28245922; IGI with E(spl)mgamma-HLH PMID:28245922; IGI with dpn PMID:28245922; IMP PMID:28245922
- brm (brahma): involved in, IGI with brat PMID:24550111
- numb (numb): involved in, IMP PMID:28899667
- E(spl)mbeta-HLH (Enhancer of split mbeta, helix-loop-helix): involved in, IGI with erm PMID:28899667; IMP PMID:28899667
- E(spl)mgamma-HLH (Enhancer of split mgamma, helix-loop-helix): involved in, IGI with erm PMID:24550111; IGI with HDAC1 PMID:28245922; IMP PMID:28245922
- erm (earmuff): involved in, IGI with pros PMID:20152183; IGI with klu PMID:24550111; IGI with E(spl)mgamma-HLH PMID:24550111; IGI with dpn PMID:24550111; 8 more
- btd (buttonhead): involved in, IGI with pnt PMID:27510969
- pros (prospero): involved in, IGI with erm PMID:20152183; IGI with pnt PMID:27510969
- N (Notch): involved in, IGI with pnt PMID:27151950; IGI with pnt, erm PMID:27151950; IGI with erm PMID:27151950; IMP PMID:27151950; 1 more
- E(z) (Enhancer of zeste): involved in, IGI with klu PMID:28245922

Further genes annotated to more specific terms (38):
Actbeta, ana, aPKC, babo, Bap60, bun, Cdc37, Cka, Ctr9, Dap160, daw, E(spl)m3-HLH, esg, Fmr1, HDAC3, hh, hpo, Hsp83, InR, l(2)gl, MAGE, mir-124, mir-279, mir-ban, Mob4,
mor, mts, nerfin-1, osa, polo, Rheb, sd, Smox, Snr1, trol, tws, wts, zld
